promazine
Rattus norvegicus, DrugCentral

Targets (10):
- Adra1a (adrenoceptor alpha 1A): pIC50 8.03; gpcr
- Adra1b (adrenoceptor alpha 1B): pKi 8.344; gpcr
- Drd1 (dopamine receptor D1): pIC50 5.98; gpcr
- Drd2 (dopamine receptor D2): pIC50 5.98; gpcr
- Drd3 (dopamine receptor D3): pIC50 5.98; gpcr
- Drd4 (dopamine receptor D4): pIC50 5.98; gpcr
- Drd5 (dopamine receptor D5): pIC50 5.98; gpcr
- Hrh1 (histamine receptor H 1): pIC50 5.9; gpcr
- Htr1a (5-hydroxytryptamine receptor 1A): pIC50 5.29; gpcr
- Pgrmc1 (progesterone receptor membrane component 1): pKi 5.806; membrane receptor
